Organism: Homo sapiens
Source: Harmonizome dataset TargetScan Predicted Conserved microRNA Targets
Set type: microRNA
Association: target gene-microRNA associations predicted using conserved miRNA seed sequences
Measurement: association by computational motif search

Genes (373):
CHP1, KCNE4, AQP11, TMEFF1, SEPTIN7, IPO8, IVNS1ABP, MSANTD3-TMEFF1, ADAMTS9, TRAPPC11, GLS, HEATR5A, PLS3, E2F8, LEPR, RNF144A, ETF1, CACHD1, FOXN3, EDEM3, BRD1, PPM1D, SLC17A6, PLPPR1, SON,
TPM3, HOXA5, UBE2E3, FHL1, RARB, CLDN22, APBA1, MSANTD2, CAPRIN2, MAP3K1, STIM2, HK2, TAOK3, UBE2D3, ARHGAP18, STXBP5L, NDFIP1, SGCD, POM121, CDCA4, HMGB3, MAP4K3, RUFY3, POM121C, TMEM255A,
GXYLT1, ZNF580, MSL2, UBFD1, EGR2, VSIG1, PRKX, HS6ST3, RWDD2A, ZMAT4, SRSF7, KITLG, HNRNPF, MACIR, MAPK8IP3, ETNK1, SCRIB, PDPK1, DLL1, DOCK3, OTUD4, PNISR, UBE2G1, HAPSTR1, EED,
MBNL2, NRIP1, PPM1H, PRKAG2, TCF7L2, SRSF1, RANBP9, HOXC13, TRIB2, ID4, ZNF24, RRAGD, USP9X, VHL, MIER3, KCNJ3, PHC3, SEMA6A, XIAP, BCL11A, GFRA1, KDM5B, UBQLN2, CACYBP, ZZZ3,
TTC39A, ESRRG, TMC7, MEX3A, RELN, CADPS2, SLC9A6, E2F6, NAALADL2, ELK4, SNAP25, TFCP2, ZIC2, DIRAS2, PGAM1, MARK1, UBL3, RAB2B, MAML3, PCM1, GNG2, DAZAP2, SPMIP4, NOL4, SOX6,
ITGB3, RNF139, ARMCX2, BLCAP, TENM3, HYCC2, GSPT2, GSPT1, CYRIB, NCOR1, GLI3, SMIM21, AMMECR1, RIT1, PITPNA, ACTL6B, ARID1B, PPM1B, RASA1, ZC3H6, ZCCHC10, AK2, TMEM39A, MARCKSL1, TBX3,
DDX3X, H3-3B, BTRC, JADE2, MRTFB, JMJD1C, FAM131A, SLC12A9, TMCC1, SLC7A8, TXLNA, LRFN2, GABRB3, FBXL20, ARL8A, WASF3, RAPGEF2, PIP5K1A, SMC1A, CSMD3, PRPF40A, OAZ2, SYT6, MBD2, TMEM87B,
AFF3, TMEM9B, SORCS1, ZNF423, INO80D, ATP11C, CDKL4, CDK2AP1, SPIN1, BAZ2A, FMR1, FOXJ3, CHD2, CHD7, KCNK10, ATP6AP1, UQCRB, STXBP1, ILF3, ZFAND5, RCOR1, ABR, NOTCH1, RIMS1, KIF24,
SPSB4, PHLPP2, HTR2C, STX1B, DCUN1D4, MBTD1, LURAP1, MAP1B, RNF13, MYO6, ENY2, CRISPLD2, PCSK1, PDS5A, FZD9, TNKS, L3MBTL4, PAPOLA, SPRED2, RAN, SPATS2L, USP34, ARID1A, STIMATE, NAV3,
SELENOH, TEP1, PPP4R3A, HOOK3, RELL1, GRIK3, TMEM184B, RNF44, HECTD4, MAGI1, FOXJ2, ABL2, TMEM260, MMGT1, CTDP1, LRRC4, USP24, AKAP6, PLXNA2, PABPC4, NSD2, FOXO1, CLOCK, NUS1, PPM1E,
CYP26B1, TNRC6B, PHACTR4, ELAVL2, MON2, TENT4B, TLL1, PUM2, RBM24, FKBP9, ZNRF1, NREP, MS4A1, CREB5, RCHY1, USP8, ZBTB38, KDM6A, ANK1, PKNOX2, XPR1, CSTF1, CNOT6L, KRT3, CPEB2,
NIPBL, RPH3A, SMG1, TENM4, PARP8, PTP4A1, USP32, FOXN2, RAP1GDS1, SRSF11, TSHZ2, POU6F1, LMAN2L, CTNND2, CUL3, DLD, TSPAN6, EHF, RAP2B, PANK1, CNPPD1, UBE2E2, ULK2, PHLDA1, HNRNPD,
ATP13A3, PACRG, ATP8A1, STYX, ZBTB11, NLK, P4HB, WASF2, CREB1, CDK6, NAA50, GNS, HELZ, BNC2, SPTSSA, TRAPPC10, NAA15, TLE4, LIN54, MAF, PRICKLE2, LCOR, TOX, CDON, JCAD,
PALM2AKAP2, FAM117B, ARFGEF1, USP14, WSCD1, SYT14, TMEM178B, DENND1B, RAD23B, ERICH3, PBX1, THRB, SETBP1, BCLAF1, TRIM67, KLHL23, CSRNP3, PHOSPHO2-KLHL23, PCLO, FLRT2, KCNA6, PJA2, RAB14, EPB41L1, TNPO1,
CCSAP, LSAMP, PURB, HPSE2, CLDN1, RUNX1T1, SRSF3, ACVR2B, DNAL1, PAX7, RAB2A, BEND4, MID1, NFIA, BPNT2, TSPAN18, CBX5, CPEB3, ZNHIT6, SOX11, MTMR3, PTPN14, LPP

Gene set: hsa-miR-499a-3p
Link: http://www.targetscan.org/cgi-bin/targetscan/vert_70/targetscan.cgi?mirg=hsa-miR-499a-3p
